Organism: Danio rerio
Source: Alliance of Genome Resources disease annotations
Evidence codes: IEA electronic annotation

Associated genes (2):
- porcnl (porcupine O-acyltransferase like): implicated via orthology, IEA based on PORCN (Hsa), Porcn (Mmu)
- porcn (porcupine O-acyltransferase): implicated via orthology, IEA based on PORCN (Hsa), Porcn (Mmu)

Disease: focal dermal hypoplasia
A syndrome characterized at birth by streaks of very thin skin (dermal hypoplasia), cutis aplasia, and telangiectases, and has material basis in heterozygous mutation in the PORCN gene on chromosome Xp11.23.
Identifier: DOID:2120
Synonyms: DHOF; FDH; focal dermal hypoplasias; FODH; Goltz's syndrome; Goltz-Gorlin syndrome
Parent terms: is a X-linked dominant disease; is a dysostosis; is a ectodermal dysplasia
